microRNA set: MCAT
Species: Homo sapiens
Database: miEAA, miRTarBase mature

microRNAs (3):
hsa-let-7b-5p, hsa-miR-122-3p, hsa-miR-98-5p
